# CLK1

Organism: Homo sapiens
Source: miEAA, NPInter precursor

microRNAs (5):
hsa-mir-150, hsa-mir-216b, hsa-mir-320a, hsa-mir-6766, hsa-mir-6838
